Compound: CP-466722
Species: Homo sapiens
Database: Probes & Drugs

Targets (5):
- ATM (ATM serine/threonine kinase): inhibitor; biochemical pActivity 7.68; cellular pActivity 6.32
- MTOR (mechanistic target of rapamycin kinase): biochemical pActivity 5.34
- PIK3CA (phosphatidylinositol-4,5-bisphosphate 3-kinase catalytic subunit alpha): biochemical pActivity 5.83
- PIK3CB (phosphatidylinositol-4,5-bisphosphate 3-kinase catalytic subunit beta): biochemical pActivity 5.26
- PRKDC (protein kinase, DNA-activated, catalytic subunit): biochemical pActivity 6.06
